Gene set: phagocytosis, engulfment (GO:0006911)
Species: Caenorhabditis elegans
Database: WormEnrichr library GO Biological Process 2018
Set type: genes annotated to a Gene Ontology biological process

Genes (17):
apr-1, ced-1, ced-10, ced-12, ced-2, ced-5, ced-6, ced-7, ced-8, gsk-3, lis-1, mig-2, mom-5, nex-1, psr-1, unc-73, Y71H2AM.12
